abnormal circulating fructosamine level
Mus musculus (genes given as human orthologs), Harmonizome dataset MPO Gene-Phenotype Associations

any anomaly in the concentration in the blood of total non enzymatic glycated proteins in the blood (Mammalian Phenotype Ontology, MP_0010086)

Link: http://www.informatics.jax.org/searches/Phat.cgi?id=MP:0010086
Set type: phenotype
Association: gene-phenotype associations from phenotyping studies of knockout mice
Measurement: association by various assays depending on phenotype

Genes (17):
- AP2A2 (adaptor related protein complex 2 subunit alpha 2)
- MAP3K1 (mitogen-activated protein kinase kinase kinase 1)
- CRLF3 (cytokine receptor like factor 3)
- USP21 (ubiquitin specific peptidase 21)
- AP3S2 (adaptor related protein complex 3 subunit sigma 2)
- AFF3 (ALF transcription elongation factor 3)
- PFN1 (profilin 1)
- ARPC1B (actin related protein 2/3 complex subunit 1B)
- SIRT4 (sirtuin 4)
- RSBN1 (round spermatid basic protein 1)
- GLDC (glycine decarboxylase)
- TFF1 (trefoil factor 1)
- PEDS1 (plasmanylethanolamine desaturase 1)
- ARID4A (AT-rich interaction domain 4A)
- COL4A5 (collagen type IV alpha 5 chain)
- DBN1 (drebrin 1)
- RAB5C (RAB5C, member RAS oncogene family)
